Organism: Homo sapiens
Source: Harmonizome dataset GO Biological Process Annotations 2023
Set type: biological process
Association: gene-biological process associations from curated gene annotations
Measurement: association by literature curation

Genes (7):
CENPA CENPI CENPW HJURP MIS18A NASP OIP5

Gene set: CENP-A containing chromatin assembly
The formation of nucleosomes containing the histone H3 variant CENP-A to form centromeric chromatin. This specialised chromatin occurs at centromeric region in point centromeres, and the central core in modular centromeres. (Gene Ontology, GO_0034080)
Link: http://amigo.geneontology.org/amigo/term/GO_0034080
